Organism: Homo sapiens
Source: Gene Ontology annotations
Aspect: biological process
Evidence codes: IC inferred by curator; IEA electronic annotation; ISS sequence or structural similarity

Genes annotated directly (2):
- CAPN10 (calpain 10): involved in, IC
- BOK (BCL2 family apoptosis regulator BOK): involved in, ISS; IEA

Further genes annotated to more specific terms (21):
DFFB, DICER1, NME1, DNASE1L3, BLCAP, DEDD2, DNASE2B, DFFA, EXOG, TOP2A, ENDOG, GPER1, FOXL2, VPS54, CDK5RAP3, HNF1A, ERN2, CECR2, DNASE2, ACIN1, ACVR1C

GO term: cellular component disassembly involved in execution phase of apoptosis
The breakdown of structures such as organelles, proteins, or other macromolecular structures during apoptosis.
Identifier: GO:0006921
Parent terms: is a cellular component disassembly; part of execution phase of apoptosis
Child terms with annotated genes: apoptotic nuclear changes (21)
